Organism: Homo sapiens
Source: Human Protein Atlas

Genes (7):
ARG1, ARG2, ASL, ASS1, CPS1, NAGS, OTC

Gene class: Urea cycle
